Node of Ranvier
Homo sapiens, Enrichr library Jensen COMPARTMENTS

Set type: proteins located in a subcellular compartment
Resource: http://compartments.jensenlab.org/

Genes (13):
DAG1, DLG1, KCNQ2, CNTN2, SCN1B, MYOC, SPTBN4, NFASC, SCN8A, BIN1, SCN2A, KCNQ3, ANK3
